Organism: Xenopus laevis
Source: Xenbase phenotype annotations

Genes whose perturbation gives this phenotype (5):
- p2ry4.L (pyrimidinergic receptor P2Y, G-protein coupled, 4 L homeolog): mRNA injection PMID:30069871
- rhoa.L (ras homolog family member A L homeolog): mRNA injection PMID:26244992
- gpr4l.L (G protein-coupled receptor 4 like gene 1 L homeolog): mRNA injection PMID:26244992
- gpr4l.2.S (G protein-coupled receptor 4 like gene 2 S homeolog): mRNA injection PMID:26244992
- rhoa.S (ras homolog family member A S homeolog): mRNA injection PMID:26244992

Phenotype: increased pigmentation in the animal hemisphere
Increased or increasing of pigmentation of animal hemisphere.
Identifier: XPO:0131749
Synonyms: animal hemisphere hyperpigmentation; increasing of pigment in the animal hemisphere
